# SKMEL5_SKIN

Organism: Homo sapiens
Source: Harmonizome dataset CCLE Cell Line Proteomics
Set type: cell line
Association: gene-cell line associations by differential expression of genes across cell lines
Measurement: protein expression by mass spectrometry

Cutaneous Melanoma cell line (Cancer Cell Line Encyclopedia)

Genes (341):
GAB2, CCDC28A, ZNF114, BCL2L12, KIAA2013, RNF157, GABPB1, TNS4, WDFY2, PITX1, CUL9, RABGAP1L, KIF18A, PRR15, CCDC120, ERGIC1, CARD8, FLNB, GALNT5, EIF5A2, ARHGEF10, C19orf12, SLC25A25, DENND4A, BCS1L,
DAAM1, TIAM2, MTSS2, CASP10, NEGR1, MAP2K4, BRD8, TBC1D15, TPX2, PRKCB, AMMECR1, PDSS2, MLH1, CBX2, ECT2, USP34, NIPSNAP3B, DNAL1, MMP1, TRAF3, SLC30A9, UBP1, SAMD4B, RLIM, GSE1,
KRAS, MAP2K3, CANX, EVI5L, ILKAP, TNFRSF21, ESYT2, PHRF1, SUMO3, LTN1, HGS, GNPAT, UTP14A, CHEK2, ATP2C1, RPP14, GMPPB, RNH1, GPRC5A, SEC11A, XPO1, PPA1, PDK2, SNRPG, FAT3,
SEMA4C, UPF3A, BAIAP2L1, COMTD1, LYN, APBB1IP, LARP6, TBC1D12, PDIA6, FN3K, SNX2, FER1L4, DCTN1, RBM12, PKMYT1, PIP5K1C, SNX27, CAPZB, SLC31A1, CTNNA2, ANO6, ENTPD6, WDR73, UBAP2, UFL1,
P4HTM, INTS12, EXO1, UTRN, TSLIG3C, RSBN1, PI4KA, COPZ2, SRPK1, HLCS, WNT5A, GLG1, UTP23, CD151, TMEM41B, SERINC1, EPS8, CSDE1, GNAO1, LIMK1, ZNF184, IL1RN, POLM, PSMD14, ISYNA1,
ACSS2, BLTP3B, TAGLN3, FOXP4, DGLUCY, MRPL27, HNRNPC, FDFT1, SF3B6, POLRMT, PARN, GPC1, ACAD11, TUBA1C, IRAG2, OXCT1, CELF1, FSAF1, CHMP1A, ACOT2, TSC2, SEPSECS, HERC4, WDR47, ACVR1,
FASTKD5, RHOT1, TNPO3, POLR3B, CCDC167, H4C1, CLDN7, UBE2E1, SERPINF2, L1CAM, LSM12, CYRIA, CBX8, VAMP3, RPL17, HYOU1, MAPK10, ATP5MC2, PLPP3, ODR4, ARRDC1, ZNF830, NGFR, ELOA, HACD3,
RFC2, GSTCD, CTSS, RAPSN, EXOSC6, SWAP70, UNC119B, ITGB3, LRRC47, ARHGEF16, AIF1, PLD3, ARHGDIA, MAP2K2, INPP5K, RNF14, NFIX, RNF138, AKAP17A, MIB1, SMIM20, SCRIB, NAXE, ITPR2, ATXN1L,
MTDH, RAB8A, YKT6, FAM133A, TUBB2B, FASN, RAB27B, SAXO6, DENND11, KRT19, EIF5, MYC, GOLGA4, BTF3, IFI16, CDK9, FBLN1, CEACAM6, NR2F6, PAFAH2, TUT1, FNBP1L, TEX10, CHSY1, F2,
INTS8, PNPLA2, COBL, SPTAN1, NBEA, IGF1R, STX4, RBM15B, PUS3, FGD6, MAD1L1, SUPT16H, POLDIP3, MVK, BRMS1, DDHD1, PRPF39, DHX9, SSX2IP, UBE3C, DIAPH1, IGF2BP3, LARP4B, PPP1CC, BCAS2,
GLCE, ACOX3, KIF5C, UBTF, PLPP2, PRPF18, RPL27, CHUK, DYNC2H1, EFEMP1, PPA2, WRNIP1, WDR33, INO80E, SCAF11, B4GALT5, LRRC7, PRR14, WDHD1, SOAT1, MRPS28, CCL13, DHX33, NAE1, FBXO38,
ACBD5, SESTD1, LRRC8A, AP3S2, SIAH2, NUCB2, REEP4, CWC25, IL27RA, SSH3, MANBA, CPNE5, LONP2, PFDN2, PPP1R35, HEATR6, EXT1, MDK, INTS9, MRI1, BACC1, FOXE1, FKBP15, PTGES3, IFT20,
COQ8B, USP10, BCAS3, BCR, ATG9A, PLIN3, HSPD1, MTPAP, DBN1, MAP4K5, NDUFS7, ZMYM3, ALDH1L2, PRPF31, NSMCE1, CAMKK1, STAT2, DNAJB9, KIF7, SNX11, NEMP1, MCL1, DOCK1, TCAF1, WDR62,
CNTN1, SLC1A5, ZSCAN26, COG4, ADGRG1, MAPDA, MOB1B, RAP1B, ACTR1A, CEP120, DCTN2, MIF4GD, ECPAS, BHMT, AIMP2, VPS13B

Link: https://depmap.org/portal/cell_line/SKMEL5_SKIN
